Organism: Xenopus tropicalis
Source: Gene Ontology annotations
Aspect: molecular function
Evidence codes: IEA electronic annotation

Genes annotated directly (1):
- smpd1 (sphingomyelin phosphodiesterase 1): enables, IEA

GO term: phosphatidylcholine phospholipase C activity
Catalysis of the reaction: a 1,2-diacyl-sn-glycero-3-phosphocholine + H2O = a 1,2-diacyl-sn-glycerol + H+ + phosphocholine.
Identifier: GO:0034480
Synonyms: phosphatidylcholine phospholipase C-type activity; phospholipase C, acting on phosphatidylcholine
Parent terms: is a C-type glycerophospholipase activity
